# tRNA pseudouridine synthase activity

Organism: Macaca mulatta
Source: Gene Ontology annotations
Aspect: molecular function
Evidence codes: IBA biological aspect of ancestor; IEA electronic annotation

Catalysis of the reaction: tRNA uridine = tRNA pseudouridine. Conversion of uridine in a tRNA molecule to pseudouridine by rotation of the C1'-N-1 glycosidic bond of uridine in RNA to a C1'-C5.

Genes annotated directly (5):
- PUS1 (pseudouridine synthase 1): enables, IEA; IBA
- PUS10 (pseudouridine synthase 10): enables, IEA
- PUS3 (pseudouridine synthase 3): enables, IBA
- PUSL1 (pseudouridine synthase like 1): enables, IBA
- RPUSD2 (RNA pseudouridine synthase domain containing 2): enables, IEA

Further genes annotated to more specific terms (3):
TRUB2, PUS7, TRUB1

Identifier: GO:0106029
Synonyms: transfer ribonucleate pseudouridine synthetase activity; transfer RNA pseudouridine synthetase activity; tRNA-pseudouridine synthase activity; tRNA-uridine isomerase activity; tRNA-uridine uracilmutase activity
Parent terms: is a pseudouridine synthase activity; is a catalytic activity, acting on a tRNA
Child terms with annotated genes: tRNA pseudouridine(38-40) synthase activity (2); tRNA pseudouridine(55) synthase activity (3); tRNA pseudouridine(13) synthase activity (1); tRNA pseudouridine(32) synthase activity (1); tRNA pseudouridine(31) synthase activity (1); mitochondrial tRNA pseudouridine(27/28) synthase activity (1); tRNA pseudouridine(38/39) synthase activity (1)
